protein insertion into membrane
Arabidopsis thaliana, Gene Ontology annotations

The process that results in the incorporation of a protein into a biological membrane. Incorporation in this context means having some part or covalently attached group that is inserted into the the hydrophobic region of one or both bilayers.

Identifier: GO:0051205
Synonyms: integral membrane protein localization; integral membrane protein positioning; membrane protein localization; membrane protein positioning; protein-membrane insertion
Parent terms: is a establishment of protein localization to membrane; part of intracellular protein localization; part of membrane organization
Child terms with annotated genes: protein insertion into ER membrane (14); protein insertion into mitochondrial membrane (13)
Aspect: biological process
Evidence codes: IBA biological aspect of ancestor; IMP mutant phenotype

Genes annotated directly (3):
- AT3G44370 (Membrane insertion protein, OxaA/YidC with tetratricopeptide repeat domain-containing protein): acts upstream of or within, IMP PMID:30487140
- ALB4 (OxaA/YidC-like membrane insertion protein): involved in, IBA
- ALB3 (63 kDa inner membrane family protein): involved in, IBA

Further genes annotated to more specific terms (26):
AT1G01910 AT1G65080 AT2G19080 AT2G46455 AT3G04830 AT3G10350 AT3G11070 AT4G12590 AT4G16444 AT4G24330 AT5G03345 AT5G05520 AT5G07960 AT5G11560 AT5G28220 AT5G49945 AT5G60730 AT5G63220 emb2731 OXA1 OXA1L PAP2 TOM20-1 TOM20-2 TOM20-3
TOM20-4
